Regulator: Pnn (pinin)
Organism: Mus musculus
Source: RegNetwork

Targets (10):
- Sap18 (Sin3A-associated polypeptide 18)
- Tardbp (TAR DNA binding protein)
- Pnisr (PNN interacting serine/arginine-rich)
- Srsf11 (serine and arginine-rich splicing factor 11)
- Rnps1 (RNA binding protein with serine rich domain 1)
- Sap18b (Sin3A-associated polypeptide 18B)
- Cdk5 (cyclin dependent kinase 5)
- Ssb (small RNA binding exonuclease protection factor La)
- Tjp1 (tight junction protein 1)
- Tcerg1 (transcription elongation regulator 1 (CA150))
